Kallikrein-7 (KLK7)
Therapeutic Target Database, patented-recorded target

Gene: KLK7
Synonyms: hK7; Stratum corneum chymotryptic enzyme; Serine protease 6; SCCE; PRSS6; HSCCE
Class: Peptidase
EC number: EC 3.4.21.117
Function: Specific for amino acid residues with aromatic side chains in the P1 position. Cleaves insulin A chain at '14-Tyr-|-Gln-15' and insulin B chain at '6-Leu-|-Cys-7', '16-Tyr-|-Leu-17', '25-Phe-|-Tyr-26' and '26-Tyr-|-Thr-27'. Could play a role in the activation of precursors to inflammatory cytokines. May catalyze the degradation of intercellular cohesive structures in the cornified layer of the skin in the continuous shedding of cells from the skin surface.

Drugs by highest clinical status
Investigative: Antileukoprotease (ALP) (inhibitor); PMID23849879C3 (inhibitor); PMID25489658C4d (inhibitor)
